Organism: Mus musculus
Source: MSigDB 2026.2.Mm, GO biological process

Members (10):
Atp13a2, Slfn14, A3galt2, Prkn, Eif2s1, Atf4, Lrrk2, Bace1, Ireb2, Hsp90b1

Gene set: GOBP_CELLULAR_RESPONSE_TO_MANGANESE_ION
cellular response to manganese ion
Exact source: GO:0071287
